# Cebpb (CCAAT/enhancer binding protein beta)

Organism: Mus musculus
Source: TransmiR v3, ChIP-seq

Level 1: binding at a predicted promoter (412):
mmu-let-7g, mmu-let-7i, mmu-let-7k, mmu-mir-101a, mmu-mir-101c, mmu-mir-1191b, mmu-mir-12178, mmu-mir-12180, mmu-mir-12181, mmu-mir-12182, mmu-mir-12183, mmu-mir-12184, mmu-mir-12185, mmu-mir-12187, mmu-mir-12188, mmu-mir-12189, mmu-mir-12191, mmu-mir-12192, mmu-mir-12193, mmu-mir-12195, mmu-mir-12196, mmu-mir-12197, mmu-mir-12198, mmu-mir-12201, mmu-mir-12202,
mmu-mir-12203, mmu-mir-12205, mmu-mir-12206, mmu-mir-122b, mmu-mir-1231, mmu-mir-1249, mmu-mir-125b-1, mmu-mir-125b-2, mmu-mir-126a, mmu-mir-1271, mmu-mir-128-2, mmu-mir-129-1, mmu-mir-129-2, mmu-mir-130a, mmu-mir-133a-1, mmu-mir-135a-1, mmu-mir-135b, mmu-mir-137, mmu-mir-138-2, mmu-mir-140, mmu-mir-142b, mmu-mir-146b, mmu-mir-150, mmu-mir-151, mmu-mir-153,
mmu-mir-155, mmu-mir-1668, mmu-mir-1843a, mmu-mir-187, mmu-mir-1894, mmu-mir-1901, mmu-mir-1902, mmu-mir-1903, mmu-mir-1905, mmu-mir-190b, mmu-mir-192, mmu-mir-1932, mmu-mir-193b, mmu-mir-194-1, mmu-mir-194-2, mmu-mir-1941, mmu-mir-1942, mmu-mir-1945, mmu-mir-1946a, mmu-mir-1946b, mmu-mir-1948, mmu-mir-1949, mmu-mir-1955, mmu-mir-195a, mmu-mir-1968,
mmu-mir-196a-1, mmu-mir-196b, mmu-mir-1970b, mmu-mir-1970c, mmu-mir-1a-2, mmu-mir-202, mmu-mir-203, mmu-mir-203b, mmu-mir-204, mmu-mir-208a, mmu-mir-211, mmu-mir-215, mmu-mir-218-2, mmu-mir-219a-1, mmu-mir-21c, mmu-mir-22, mmu-mir-221, mmu-mir-222, mmu-mir-23a, mmu-mir-23b, mmu-mir-24-1, mmu-mir-24-2, mmu-mir-26a-2, mmu-mir-27a, mmu-mir-27b,
mmu-mir-2861, mmu-mir-28a, mmu-mir-290b, mmu-mir-292b, mmu-mir-297a-2, mmu-mir-297a-3, mmu-mir-297a-4, mmu-mir-297b, mmu-mir-297c, mmu-mir-3063, mmu-mir-3067, mmu-mir-3073b, mmu-mir-3074-1, mmu-mir-3074-2, mmu-mir-3076, mmu-mir-3079, mmu-mir-3083b, mmu-mir-3086, mmu-mir-3089, mmu-mir-3093, mmu-mir-3099, mmu-mir-30a, mmu-mir-31, mmu-mir-3101, mmu-mir-3102,
mmu-mir-3103, mmu-mir-3105, mmu-mir-326, mmu-mir-331, mmu-mir-342, mmu-mir-344-1, mmu-mir-344b, mmu-mir-344c, mmu-mir-344d-3, mmu-mir-344e, mmu-mir-344h-1, mmu-mir-344h-2, mmu-mir-3473b, mmu-mir-3473c, mmu-mir-34a, mmu-mir-34b, mmu-mir-34c, mmu-mir-350, mmu-mir-3547, mmu-mir-3620, mmu-mir-365-1, mmu-mir-365-2, mmu-mir-374b, mmu-mir-378a, mmu-mir-378c,
mmu-mir-3960, mmu-mir-3962, mmu-mir-3965, mmu-mir-3966, mmu-mir-3968, mmu-mir-3969, mmu-mir-421, mmu-mir-466a, mmu-mir-466b-1, mmu-mir-466b-2, mmu-mir-466b-3, mmu-mir-466b-4, mmu-mir-466b-5, mmu-mir-466b-6, mmu-mir-466b-7, mmu-mir-466b-8, mmu-mir-466c-1, mmu-mir-466c-2, mmu-mir-466c-3, mmu-mir-466d, mmu-mir-466e, mmu-mir-466f-1, mmu-mir-466f-2, mmu-mir-466f-3, mmu-mir-466g,
mmu-mir-466h, mmu-mir-466i, mmu-mir-466l, mmu-mir-466m, mmu-mir-466n, mmu-mir-466o, mmu-mir-466p, mmu-mir-467a-1, mmu-mir-467a-10, mmu-mir-467a-2, mmu-mir-467a-3, mmu-mir-467a-4, mmu-mir-467a-5, mmu-mir-467a-6, mmu-mir-467a-7, mmu-mir-467a-8, mmu-mir-467a-9, mmu-mir-467b, mmu-mir-467c, mmu-mir-467d, mmu-mir-467e, mmu-mir-483, mmu-mir-484, mmu-mir-486a, mmu-mir-496b,
mmu-mir-497a, mmu-mir-497b, mmu-mir-5046, mmu-mir-5101, mmu-mir-5104b, mmu-mir-5106, mmu-mir-5107, mmu-mir-511, mmu-mir-5110, mmu-mir-5112, mmu-mir-5113, mmu-mir-5114, mmu-mir-5119, mmu-mir-5128, mmu-mir-5129, mmu-mir-5135, mmu-mir-5136, mmu-mir-546, mmu-mir-5615-1, mmu-mir-5615-2, mmu-mir-5620, mmu-mir-5621, mmu-mir-5627, mmu-mir-568, mmu-mir-5709,
mmu-mir-5710, mmu-mir-574, mmu-mir-592, mmu-mir-615, mmu-mir-6236, mmu-mir-6335, mmu-mir-6346, mmu-mir-6347, mmu-mir-6348, mmu-mir-6349, mmu-mir-6356, mmu-mir-6361, mmu-mir-6366, mmu-mir-6367, mmu-mir-6372, mmu-mir-6376, mmu-mir-6386, mmu-mir-6390, mmu-mir-6392, mmu-mir-6394, mmu-mir-6397, mmu-mir-6399, mmu-mir-6409, mmu-mir-6412, mmu-mir-6415,
mmu-mir-6417, mmu-mir-6481, mmu-mir-6539, mmu-mir-6546, mmu-mir-669a-1, mmu-mir-669a-10, mmu-mir-669a-11, mmu-mir-669a-12, mmu-mir-669a-2, mmu-mir-669a-3, mmu-mir-669a-4, mmu-mir-669a-5, mmu-mir-669a-6, mmu-mir-669a-7, mmu-mir-669a-8, mmu-mir-669a-9, mmu-mir-669b, mmu-mir-669c, mmu-mir-669d, mmu-mir-669d-2, mmu-mir-669e, mmu-mir-669f, mmu-mir-669g, mmu-mir-669h, mmu-mir-669i,
mmu-mir-669j, mmu-mir-669k, mmu-mir-669l, mmu-mir-669m-1, mmu-mir-669m-2, mmu-mir-669n, mmu-mir-669o, mmu-mir-669p-1, mmu-mir-669p-2, mmu-mir-670, mmu-mir-675, mmu-mir-680-1, mmu-mir-680-3, mmu-mir-681, mmu-mir-684-1, mmu-mir-687, mmu-mir-688, mmu-mir-6901, mmu-mir-6914, mmu-mir-6915, mmu-mir-6917, mmu-mir-6918, mmu-mir-6919, mmu-mir-692-3, mmu-mir-6923,
mmu-mir-6924, mmu-mir-6925, mmu-mir-6926, mmu-mir-693, mmu-mir-6931, mmu-mir-6933, mmu-mir-6935, mmu-mir-6936, mmu-mir-6937, mmu-mir-6939, mmu-mir-6940, mmu-mir-695, mmu-mir-6950, mmu-mir-6953, mmu-mir-6955, mmu-mir-6957, mmu-mir-6969, mmu-mir-6973a, mmu-mir-6973b, mmu-mir-6974, mmu-mir-6977, mmu-mir-6980, mmu-mir-6981, mmu-mir-6982, mmu-mir-6989,
mmu-mir-6991, mmu-mir-6993, mmu-mir-6995, mmu-mir-6996, mmu-mir-6999, mmu-mir-7004, mmu-mir-7005, mmu-mir-7007, mmu-mir-7009, mmu-mir-7011, mmu-mir-7012, mmu-mir-7016, mmu-mir-702, mmu-mir-7022, mmu-mir-7023, mmu-mir-7027, mmu-mir-7032, mmu-mir-7039, mmu-mir-704, mmu-mir-7040, mmu-mir-7047, mmu-mir-7058, mmu-mir-7059, mmu-mir-7065, mmu-mir-7072,
mmu-mir-7074, mmu-mir-708, mmu-mir-7080, mmu-mir-7086, mmu-mir-7087, mmu-mir-7094-1, mmu-mir-7094-2, mmu-mir-7116, mmu-mir-7118, mmu-mir-7119, mmu-mir-713, mmu-mir-721, mmu-mir-7212, mmu-mir-7214, mmu-mir-7220, mmu-mir-7224, mmu-mir-7226, mmu-mir-7227, mmu-mir-7231, mmu-mir-7233, mmu-mir-7240, mmu-mir-760, mmu-mir-7650, mmu-mir-7651, mmu-mir-7653,
mmu-mir-7655, mmu-mir-7658, mmu-mir-7659, mmu-mir-7666, mmu-mir-7667, mmu-mir-7671, mmu-mir-7673, mmu-mir-7680, mmu-mir-7681, mmu-mir-7684, mmu-mir-7686, mmu-mir-7687, mmu-mir-7688, mmu-mir-7b, mmu-mir-802, mmu-mir-804, mmu-mir-8091, mmu-mir-8095, mmu-mir-8096, mmu-mir-8097, mmu-mir-8099-1, mmu-mir-8100, mmu-mir-8105, mmu-mir-8108, mmu-mir-8109,
mmu-mir-8110, mmu-mir-8111, mmu-mir-8114, mmu-mir-8119, mmu-mir-8120, mmu-mir-873b, mmu-mir-883b, mmu-mir-9-1, mmu-mir-9-2, mmu-mir-935, mmu-mir-9718, mmu-mir-9768

Level 2: binding at a promoter supported by high-throughput data (339):
mmu-mir-6954, mmu-mir-5622, mmu-mir-5130, mmu-mir-6963, mmu-mir-7084, mmu-mir-692-1, mmu-mir-5131, mmu-mir-128-1, mmu-let-7a-1, mmu-mir-872, mmu-mir-1951, mmu-mir-6951, mmu-mir-5134, mmu-mir-100, mmu-mir-3064, mmu-mir-6345, mmu-mir-7661, mmu-mir-1843b, mmu-mir-877, mmu-mir-6911, mmu-mir-6903, mmu-mir-7225, mmu-mir-7646, mmu-mir-7648, mmu-mir-6987,
mmu-mir-7037, mmu-mir-677, mmu-mir-6997, mmu-mir-7078, mmu-mir-25, mmu-mir-6922, mmu-mir-6990, mmu-mir-107, mmu-mir-6353, mmu-mir-6956, mmu-mir-3091, mmu-mir-698, mmu-mir-6902, mmu-mir-5125, mmu-mir-16-2, mmu-mir-7675, mmu-mir-3057, mmu-mir-1947, mmu-mir-7674, mmu-mir-1b, mmu-mir-30e, mmu-mir-6979, mmu-mir-7014, mmu-mir-1907, mmu-mir-7049,
mmu-let-7a-2, mmu-mir-7070, mmu-mir-1191a, mmu-mir-320, mmu-mir-8094, mmu-mir-1291, mmu-mir-362, mmu-mir-7000, mmu-mir-6988, mmu-mir-199a-1, mmu-mir-3473f, mmu-mir-1933, mmu-mir-5100, mmu-mir-6970, mmu-mir-3088, mmu-mir-7046, mmu-mir-3061, mmu-mir-210, mmu-mir-7668, mmu-mir-219c, mmu-mir-6391, mmu-mir-6958, mmu-mir-3077, mmu-mir-7652, mmu-mir-7006,
mmu-mir-33, mmu-mir-343, mmu-mir-761, mmu-mir-6966, mmu-mir-7677, mmu-mir-8106, mmu-mir-6921, mmu-mir-6965, mmu-mir-6402, mmu-mir-3066, mmu-mir-7089, mmu-mir-5098, mmu-mir-7068, mmu-mir-219b, mmu-mir-17, mmu-mir-1198, mmu-mir-7064, mmu-mir-330, mmu-mir-18a, mmu-mir-7665, mmu-mir-719, mmu-mir-7053, mmu-mir-6904, mmu-mir-664, mmu-mir-1964,
mmu-mir-6994, mmu-mir-1930, mmu-mir-423, mmu-mir-7085, mmu-mir-26b, mmu-mir-8104, mmu-mir-7031, mmu-mir-7002, mmu-mir-6938, mmu-mir-1983, mmu-mir-7061, mmu-mir-1950, mmu-mir-190a, mmu-mir-3535, mmu-mir-7663, mmu-mir-5133, mmu-mir-7036b, mmu-mir-223, mmu-mir-6916, mmu-mir-1892, mmu-mir-7235, mmu-mir-5616, mmu-mir-6972, mmu-mir-7069, mmu-mir-6897,
mmu-mir-1929, mmu-mir-188, mmu-mir-7045, mmu-mir-7676-1, mmu-mir-6910, mmu-mir-191, mmu-mir-7063, mmu-mir-139, mmu-mir-701, mmu-mir-324, mmu-mir-214, mmu-mir-5122, mmu-mir-6929, mmu-mir-30c-1, mmu-mir-122, mmu-mir-1927, mmu-mir-8092, mmu-mir-455, mmu-mir-5124a, mmu-mir-7021, mmu-mir-8090, mmu-mir-6387, mmu-mir-8098, mmu-mir-6907, mmu-mir-1839,
mmu-mir-7042, mmu-mir-1192, mmu-mir-7026, mmu-mir-148b, mmu-mir-7082, mmu-mir-7038, mmu-mir-3068, mmu-mir-7036a, mmu-mir-1934, mmu-mir-5623, mmu-mir-6976, mmu-mir-3473d, mmu-mir-5104, mmu-mir-6400, mmu-mir-7073, mmu-mir-707, mmu-mir-29c, mmu-mir-1943, mmu-mir-93, mmu-mir-6967-2, mmu-mir-7060, mmu-mir-7048, mmu-mir-6943, mmu-mir-671, mmu-mir-301b,
mmu-mir-16-1, mmu-mir-6947, mmu-mir-7670, mmu-mir-1306, mmu-mir-143, mmu-mir-29b-1, mmu-mir-500, mmu-mir-6930, mmu-mir-5116, mmu-mir-6913, mmu-mir-7041, mmu-mir-8107, mmu-mir-6964, mmu-mir-8112, mmu-mir-7092, mmu-mir-6359, mmu-mir-694, mmu-mir-744, mmu-mir-3154, mmu-mir-3094, mmu-mir-706, mmu-mir-101b, mmu-mir-1956, mmu-let-7f-1, mmu-mir-7219,
mmu-mir-7664, mmu-mir-28c, mmu-mir-6920, mmu-mir-6967-1, mmu-mir-5618, mmu-mir-145a, mmu-mir-6986, mmu-mir-6948, mmu-mir-92b, mmu-mir-7034, mmu-mir-5624, mmu-mir-5625, mmu-mir-501, mmu-mir-3069, mmu-mir-6998, mmu-mir-7020, mmu-mir-7017, mmu-mir-678, mmu-mir-6908, mmu-mir-1931, mmu-mir-9769, mmu-mir-7676-2, mmu-mir-7067, mmu-mir-7075, mmu-mir-425,
mmu-mir-1190, mmu-mir-15b, mmu-mir-3062, mmu-mir-3473g, mmu-mir-1936, mmu-mir-6960, mmu-mir-1982, mmu-mir-2139, mmu-mir-6984, mmu-mir-3473e, mmu-mir-3569, mmu-mir-697, mmu-mir-7057, mmu-mir-6541, mmu-mir-7090, mmu-mir-7236, mmu-mir-6418, mmu-mir-7052, mmu-let-7d, mmu-mir-5619, mmu-mir-301a, mmu-mir-199b, mmu-mir-7115, mmu-mir-6975, mmu-mir-186,
mmu-mir-199a-2, mmu-mir-146a, mmu-mir-6238, mmu-mir-709, mmu-mir-6942, mmu-mir-6398, mmu-mir-532, mmu-mir-181a-2, mmu-mir-19a, mmu-mir-7079, mmu-mir-339, mmu-mir-15a, mmu-mir-7054, mmu-mir-7077, mmu-mir-7051, mmu-mir-6928, mmu-mir-3084-2, mmu-mir-3084-1, mmu-mir-3098, mmu-mir-7024, mmu-mir-6959, mmu-mir-686, mmu-mir-6992, mmu-mir-491, mmu-mir-6374,
mmu-mir-1958, mmu-mir-1962, mmu-mir-3618, mmu-mir-181b-2, mmu-mir-7672, mmu-mir-148a, mmu-mir-6898, mmu-mir-7682, mmu-mir-8101, mmu-mir-6968, mmu-mir-130b, mmu-mir-19b-1, mmu-mir-7669, mmu-mir-7237, mmu-mir-6952, mmu-mir-6912, mmu-mir-1938, mmu-mir-30d, mmu-mir-5121, mmu-mir-207, mmu-mir-8093, mmu-mir-6978, mmu-mir-21a, mmu-mir-5103, mmu-mir-7008,
mmu-mir-6899, mmu-mir-6407, mmu-mir-3075, mmu-mir-7678, mmu-mir-20a, mmu-mir-1963, mmu-mir-8103, mmu-mir-345, mmu-mir-874, mmu-mir-7647, mmu-mir-6946, mmu-mir-6949, mmu-mir-1893, mmu-mir-7656, mmu-mir-29a, mmu-mir-7001, mmu-mir-103-2, mmu-mir-6983, mmu-mir-7019, mmu-mir-106b, mmu-mir-3109, mmu-mir-7003, mmu-mir-6371, mmu-mir-3092, mmu-mir-7028,
mmu-mir-92a-1, mmu-mir-375, mmu-mir-1981, mmu-mir-3474, mmu-mir-6971, mmu-mir-7088, mmu-mir-7a-1, mmu-mir-1960, mmu-mir-6905, mmu-mir-6900, mmu-mir-29b-2, mmu-mir-3082, mmu-mir-7081, mmu-mir-7025
